Organism: Homo sapiens
Source: DisGeNET, all sources
Class: Sign or Symptom

Score 0.3 or more (84):
ADM, AGER, AGT, AIF1, ALOX12, ALOX5, AVP, BDKRB1, BDKRB2, CACNA2D1, CALCA, CAMK2A, CCKBR, CNR1, CNR2, COMT, CRHR1, CSK, DRD3, EDN1, FOS, GDNF, GFAP, GRIN1, GRIN2B,
HMGB1, HOXD1, HTR2A, IGF1, IL1A, IL1B, IL1RN, IL6, CXCL8, IL10, INSR, ITGA2, KNG1, MC1R, MMP3, MPZ, NGF, NOS1, NOS2, NTF3, TNFRSF11B, OPRM1, P2RX3, PDYN, PNOC,
PRKCE, PRKCG, PRKCZ, MAPK1, MAPK3, MAPK7, MAPK8, MAPK9, PTGER1, PTGS1, PTGS2, PTHLH, RAF1, SCN10A, CCL2, SPARC, SYN2, TAC1, TACR1, THBD, TNF, VIP, TRPV1, CACNA1H, TRPA1,
CARTPT, MFN2, PROKR1, SCN11A, P2RX2, GAL, SLC12A5, TRPV4, PROK2

Disease: Hyperalgesia, Primary
UMLS: C0751211
